# pallium development

Organism: Homo sapiens
Source: miEAA, miRPathDB GO Biological process mature

microRNAs (34):
- hsa-miR-145-5p
- hsa-miR-133b
- hsa-miR-429
- hsa-miR-101-3p
- hsa-miR-199a-5p
- hsa-miR-92b-3p
- hsa-miR-221-3p
- hsa-miR-27a-3p
- hsa-miR-152-3p
- hsa-miR-132-3p
- hsa-miR-186-5p
- hsa-miR-214-3p
- hsa-miR-200c-3p
- hsa-miR-200a-3p
- hsa-miR-29a-3p
- hsa-miR-31-3p
- hsa-miR-126-3p
- hsa-miR-32-5p
- hsa-miR-125a-5p
- hsa-miR-15b-5p
- hsa-miR-378a-3p
- hsa-miR-205-5p
- hsa-miR-708-5p
- hsa-miR-138-5p
- hsa-miR-130b-3p
- hsa-miR-22-3p
- hsa-miR-9-5p
- hsa-miR-148a-3p
- hsa-miR-320c
- hsa-miR-181a-5p
- hsa-miR-34a-5p
- hsa-miR-133a-5p
- hsa-miR-218-5p
- hsa-miR-203a-5p
